Cell type: Smooth muscle cell, Sciatic nerve
Species: Mus musculus
Database: CellMarker 2.0
Cell Ontology: CL:0000192
Papers: Mesenchymal Precursor Cells in Adult Nerves Contribute to Mammalian Tissue Repair and Regeneration. Cell stem cell 2019 (PMID 30503141)
Tissue: Sciatic nerve
Condition: normal

Marker genes (4):
- Acta2 (actin alpha 2, smooth muscle, aorta): experiment (PMID 30503141)
- Desmin: experiment (PMID 30503141)
- Mylk (myosin, light polypeptide kinase): experiment (PMID 30503141)
- Rgs5 (regulator of G-protein signaling 5): experiment (PMID 30503141)
